Organism: Xenopus laevis
Source: Alliance of Genome Resources disease annotations (part 2 of 2)
Evidence codes: IEA electronic annotation

Associated genes, continued:
- mapk1.L: marker via orthology, IEA based on MAPK1 (Hsa)
- cdc42.S: marker via orthology, IEA based on CDC42 (Hsa)
- tmed10.S: marker via orthology, IEA based on TMED10 (Hsa)
- hmox1.L: implicated via orthology, IEA based on HMOX1 (Hsa)
- serpine2.S (serpin peptidase inhibitor, clade E (nexin, plasminogen activator inhibitor type 1), member 2 S homeolog): implicated via orthology, IEA based on SERPINE2 (Hsa)
- epo.S: implicated via orthology, IEA based on EPO (Hsa)
- ngfr.L: implicated via orthology, IEA based on NGFR (Hsa)
- ache.S: implicated via orthology, IEA based on ACHE (Hsa)
- npy.S: marker via orthology, IEA based on NPY (Hsa)
- fis1.S (fission, mitochondrial 1 S homeolog): marker via orthology, IEA based on FIS1 (Hsa)
- hnrnpa2b1.S: marker via orthology, IEA based on HNRNPA2B1 (Hsa)
- ep300.L: marker via orthology, IEA based on EP300 (Hsa)
- gdnf.S: marker via orthology, IEA based on GDNF (Hsa)
- camk2a.S: marker via orthology, IEA based on CAMK2A (Hsa)
- cebpb.L: marker via orthology, IEA based on CEBPB (Hsa)
- cftr.S: marker via orthology, IEA based on CFTR (Hsa)
- gss.L: implicated via orthology, IEA based on GSS (Hsa)
- grin1.L: marker via orthology, IEA based on GRIN1 (Hsa)
- vegfa.L: implicated via orthology, IEA based on VEGFA (Hsa)
- ndufs3.L: marker via orthology, IEA based on NDUFS3 (Hsa)
- vim.S: marker via orthology, IEA based on VIM (Hsa)
- slc8a1.S: marker via orthology, IEA based on SLC8A1 (Hsa)
- gnas.L: marker via orthology, IEA based on GNAS (Hsa)
- mapk10.L: marker via orthology, IEA based on MAPK10 (Hsa)
- pcmt1.L: marker via orthology, IEA based on PCMT1 (Hsa)
- bchel.S: marker via orthology, IEA based on BCHE (Hsa) | implicated via orthology, IEA based on BCHE (Hsa)
- lipc.L (lipase C, hepatic type L homeolog): implicated via orthology, IEA based on LIPC (Hsa)
- fyn.L: marker via orthology, IEA based on FYN (Hsa)
- capn2.L (calpain 2 L homeolog): marker via orthology, IEA based on CAPN2 (Hsa)
- maoa.S: implicated via orthology, IEA based on MAOA (Hsa)
- rcan1.L: implicated via orthology, IEA based on RCAN1 (Hsa)
- gcg.L: implicated via orthology, IEA based on GCG (Hsa)
- ntrk1.L: implicated via orthology, IEA based on NTRK1 (Hsa) | marker via orthology, IEA based on NTRK1 (Hsa)
- ep300.S: marker via orthology, IEA based on EP300 (Hsa)
- eef1a2.L: marker via orthology, IEA based on EEF1A2 (Hsa)
- fyn.S: marker via orthology, IEA based on FYN (Hsa)
- c3.S: implicated via orthology, IEA based on C3 (Hsa)
- agt.S: marker via orthology, IEA based on AGT (Hsa)
- aldh2.L: implicated via orthology, IEA based on ALDH2 (Hsa)
- csnk1d.L: marker via orthology, IEA based on CSNK1D (Hsa)
- nectin2.L (nectin cell adhesion molecule 2 L homeolog): implicated via orthology, IEA based on NECTIN2 (Hsa)
- gsk3b.S: implicated via orthology, IEA based on GSK3B (Hsa)
- eef2.S: marker via orthology, IEA based on EEF2 (Hsa)
- ndufb8.L: marker via orthology, IEA based on NDUFB8 (Hsa)
- casp1.S: marker via orthology, IEA based on CASP1 (Hsa)
- ache.L: implicated via orthology, IEA based on ACHE (Hsa)
- abat.L: implicated via orthology, IEA based on ABAT (Hsa)
- capn2.S: marker via orthology, IEA based on CAPN2 (Hsa)
- hspa9.S: marker via orthology, IEA based on HSPA9 (Hsa)
- ndufs3.S (NADH:ubiquinone oxidoreductase core subunit S3 S homeolog): marker via orthology, IEA based on NDUFS3 (Hsa)
- slc25a4.S: marker via orthology, IEA based on SLC25A4 (Hsa)
- slc8a1.L: marker via orthology, IEA based on SLC8A1 (Hsa)
- esr1.S: implicated via orthology, IEA based on ESR1 (Hsa)
- ldlr.S: implicated via orthology, IEA based on LDLR (Hsa)
- fabp3.L: marker via orthology, IEA based on FABP3 (Hsa)
- insr.L: marker via orthology, IEA based on INSR (Hsa)
- nos2.L: marker via orthology, IEA based on NOS2 (Hsa)
- snrnp70.S: marker via orthology, IEA based on SNRNP70 (Hsa)
- htr1a.S: marker via orthology, IEA based on HTR1A (Hsa)
- dbn1.L: marker via orthology, IEA based on DBN1 (Hsa)
- adam17.L: implicated via orthology, IEA based on ADAM17 (Hsa)
- chrna7.S: marker via orthology, IEA based on CHRNA7 (Hsa)
- grin2a.S: marker via orthology, IEA based on GRIN2A (Hsa)
- hsp90aa1.L: marker via orthology, IEA based on HSP90AA1 (Hsa)
- napb.L: marker via orthology, IEA based on NAPB (Hsa)
- casp2.L: marker via orthology, IEA based on CASP2 (Hsa)
- nectin2.S: implicated via orthology, IEA based on NECTIN2 (Hsa)
- casp1.L (caspase 1 L homeolog): marker via orthology, IEA based on CASP1 (Hsa)
- gapdh.L: implicated via orthology, IEA based on GAPDH (Hsa)
- pon2.S: implicated via orthology, IEA based on PON2 (Hsa)
- cdk5r1.S: implicated via orthology, IEA based on CDK5R1 (Hsa)
- mapk8.L: marker via orthology, IEA based on MAPK8 (Hsa)
- fas.S: marker via orthology, IEA based on FAS (Hsa)
- mdm4.S: marker via orthology, IEA based on MDM4 (Hsa)
- itpr1.L: marker via orthology, IEA based on ITPR1 (Hsa)
- appl1.L: implicated via orthology, IEA based on APPL1 (Hsa)
- baiap2.L: marker via orthology, IEA based on BAIAP2 (Hsa)
- akr7a2.L: marker via orthology, IEA based on AKR7A2 (Hsa)
- eif2s1.S (eukaryotic translation initiation factor 2 subunit alpha S homeolog): marker via orthology, IEA based on EIF2S1 (Hsa) | implicated via orthology, IEA based on EIF2S1 (Hsa)
- atp5f1d.S: marker via orthology, IEA based on ATP5F1D (Hsa)
- ntf3.S: implicated via orthology, IEA based on NTF3 (Hsa)
- bace1.L: implicated via orthology, IEA based on BACE1 (Hsa)
- igf2.S: marker via orthology, IEA based on IGF2 (Hsa)
- sod1.L: marker via orthology, IEA based on SOD1 (Hsa)
- apbb2.L: implicated via orthology, IEA based on APBB2 (Hsa)
- nos2.S: marker via orthology, IEA based on NOS2 (Hsa)
- plcg1.L: marker via orthology, IEA based on PLCG1 (Hsa)
- gsto1.S: implicated via orthology, IEA based on GSTO1 (Hsa)
- sncb.S: marker via orthology, IEA based on SNCB (Hsa)
- grin2b.L: implicated via orthology, IEA based on GRIN2B (Hsa)
- c5ar1.S: marker via orthology, IEA based on C5AR1 (Hsa)
- nos1.S: marker via orthology, IEA based on NOS1 (Hsa) | implicated via orthology, IEA based on NOS1 (Hsa)
- foxo3.S (forkhead box O3 S homeolog): marker via orthology, IEA based on FOXO3 (Hsa)
- egr1.S: marker via orthology, IEA based on EGR1 (Hsa)
- lrp8.L: implicated via orthology, IEA based on LRP8 (Hsa)
- atm.L: marker via orthology, IEA based on ATM (Hsa)
- lrpap1.L: implicated via orthology, IEA based on LRPAP1 (Hsa)
- nefl.S: marker via orthology, IEA based on NEFL (Hsa)
- tnfrsf1a.L: marker via orthology, IEA based on TNFRSF1A (Hsa)
- glul.S: marker via orthology, IEA based on GLUL (Hsa)
- slc2a3.L: marker via orthology, IEA based on SLC2A3 (Hsa)
- ldlr.L: implicated via orthology, IEA based on LDLR (Hsa)
- bcl2.S: marker via orthology, IEA based on BCL2 (Hsa)
- fabp3.S: marker via orthology, IEA based on FABP3 (Hsa)
- ndufa2.L: marker via orthology, IEA based on NDUFA2 (Hsa)
- tap2.L: implicated via orthology, IEA based on TAP2 (Hsa)
- eif2s1.L: marker via orthology, IEA based on EIF2S1 (Hsa) | implicated via orthology, IEA based on EIF2S1 (Hsa)
- pck1.S: implicated via orthology, IEA based on PCK1 (Hsa)
- igfbp2.S: marker via orthology, IEA based on IGFBP2 (Hsa)
- lrp1.L: implicated via orthology, IEA based on LRP1 (Hsa)
- fgf1.S: marker via orthology, IEA based on FGF1 (Hsa)
- apoa4.S: implicated via orthology, IEA based on APOA4 (Hsa)
- barhl1.S: marker via orthology, IEA based on BARHL1 (Hsa)
- epha4.L: marker via orthology, IEA based on EPHA4 (Hsa)
- igf2.L: marker via orthology, IEA based on IGF2 (Hsa)
- reln.L: marker via orthology, IEA based on RELN (Hsa)
- adra1a.L: implicated via orthology, IEA based on ADRA1A (Hsa)
- gstt1.L (glutathione S-transferase theta 1 L homeolog): implicated via orthology, IEA based on GSTT1 (Hsa)
- agtr1.L: implicated via orthology, IEA based on AGTR1 (Hsa)
- wt1.S: implicated via orthology, IEA based on WT1 (Hsa)
- csnk1a1.S: marker via orthology, IEA based on CSNK1A1 (Hsa)
- ndufa6.L: marker via orthology, IEA based on NDUFA6 (Hsa)
- csnk1a1.L: marker via orthology, IEA based on CSNK1A1 (Hsa)
- aoc3.S: marker via orthology, IEA based on AOC3 (Hsa)
- nos3.L: marker via orthology, IEA based on NOS3 (Hsa) | implicated via orthology, IEA based on NOS3 (Hsa)
- sod2.L: implicated via orthology, IEA based on SOD2 (Hsa)
- rcan1.S: implicated via orthology, IEA based on RCAN1 (Hsa)
- eno1.L: implicated via orthology, IEA based on ENO1 (Hsa)
- ide.L: marker via orthology, IEA based on IDE (Hsa)
- syp.S: marker via orthology, IEA based on SYP (Hsa)
- syp.L: marker via orthology, IEA based on SYP (Hsa)
- tnfrsf1a.S: marker via orthology, IEA based on TNFRSF1A (Hsa)
- mmp9.2.L: marker via orthology, IEA based on MMP9 (Hsa)
- snrnp70.L: marker via orthology, IEA based on SNRNP70 (Hsa)
- bchel.L: marker via orthology, IEA based on BCHE (Hsa) | implicated via orthology, IEA based on BCHE (Hsa)
- bax.L: marker via orthology, IEA based on BAX (Hsa)
- eef1a2.S: marker via orthology, IEA based on EEF1A2 (Hsa)
- clock.S: implicated via orthology, IEA based on CLOCK (Hsa)
- cox7c.L: marker via orthology, IEA based on COX7C (Hsa)
- hras.L: marker via orthology, IEA based on HRAS (Hsa)
- eef2k.S: marker via orthology, IEA based on EEF2K (Hsa)
- ndufb3.S: marker via orthology, IEA based on NDUFB3 (Hsa)
- apoc1.L: implicated via orthology, IEA based on APOC1 (Hsa)
- ncf2.L: implicated via orthology, IEA based on NCF2 (Hsa)
- plcg1.S: marker via orthology, IEA based on PLCG1 (Hsa)
- apbb2.S: implicated via orthology, IEA based on APBB2 (Hsa)
- snca.L: marker via orthology, IEA based on SNCA (Hsa)
- irs1.L: implicated via orthology, IEA based on IRS1 (Hsa) | marker via orthology, IEA based on IRS1 (Hsa)
- ctss.L: marker via orthology, IEA based on CTSS (Hsa)
- cftr.L: marker via orthology, IEA based on CFTR (Hsa)
- stox1.S: marker via orthology, IEA based on STOX1 (Hsa)
- serpine2.L: implicated via orthology, IEA based on SERPINE2 (Hsa)
- mfn1.L: marker via orthology, IEA based on MFN1 (Hsa)
- crh.S: marker via orthology, IEA based on CRH (Hsa)
- atp5f1d.L: marker via orthology, IEA based on ATP5F1D (Hsa)
- ppp2r2b.S: implicated via orthology, IEA based on PPP2R2B (Hsa)
- fis1.L: marker via orthology, IEA based on FIS1 (Hsa)
- capn1.S: marker via orthology, IEA based on CAPN1 (Hsa)
- slc25a4.L: marker via orthology, IEA based on SLC25A4 (Hsa)
- ppp2r2b.L: implicated via orthology, IEA based on PPP2R2B (Hsa)
- drd2.L: marker via orthology, IEA based on DRD2 (Hsa)
- apoa4.L: implicated via orthology, IEA based on APOA4 (Hsa)
- tmed10l.L (transmembrane p24 trafficking protein 10 like L homeolog): marker via orthology, IEA based on TMED10 (Hsa)
- ppargc1a.S: marker via orthology, IEA based on PPARGC1A (Hsa)
- ppargc1a.L: marker via orthology, IEA based on PPARGC1A (Hsa)
- fadd.S: marker via orthology, IEA based on FADD (Hsa)
- ece1.S: implicated via orthology, IEA based on ECE1 (Hsa)
- lrp1.S: implicated via orthology, IEA based on LRP1 (Hsa)
- insr.S: marker via orthology, IEA based on INSR (Hsa)
- aqp4.L: marker via orthology, IEA based on AQP4 (Hsa)
- ireb2.L: implicated via orthology, IEA based on IREB2 (Hsa)
- ucp1.S: marker via orthology, IEA based on UCP1 (Hsa)
- pebp1.2.S (phosphatidylethanolamine binding protein 1, gene 2 S homeolog): marker via orthology, IEA based on PEBP1 (Hsa)
- itpr1.S: marker via orthology, IEA based on ITPR1 (Hsa)
- apc.S: marker via orthology, IEA based on APC (Hsa)
- tardbp.L: marker via orthology, IEA based on TARDBP (Hsa)
- plcb1.L (phospholipase C beta 1 L homeolog): marker via orthology, IEA based on PLCB1 (Hsa)
- nae1.L: marker via orthology, IEA based on NAE1 (Hsa)
- ntrk2.S: implicated via orthology, IEA based on NTRK2 (Hsa)
- gapdh.S: implicated via orthology, IEA based on GAPDH (Hsa)
- gnas.S: marker via orthology, IEA based on GNAS (Hsa)
- vim.2.L: marker via orthology, IEA based on VIM (Hsa)
- tbp.S: marker via orthology, IEA based on TBP (Hsa)
- stox1.L: marker via orthology, IEA based on STOX1 (Hsa)
- tph1.L: implicated via orthology, IEA based on TPH1 (Hsa)
- hspd1.S: marker via orthology, IEA based on HSPD1 (Hsa)
- igf1r.L: marker via orthology, IEA based on IGF1R (Hsa)
- app.S: implicated via orthology, IEA based on APP (Hsa)
- psen1.L: implicated via orthology, IEA based on PSEN1 (Hsa)
- nefm.S: implicated via orthology, IEA based on NEFM (Hsa)
- e2f1.S: marker via orthology, IEA based on E2F1 (Hsa)
- tnf.S: implicated via orthology, IEA based on TNF (Hsa) | marker via orthology, IEA based on TNF (Hsa)
- xrn1.S: implicated via orthology, IEA based on XRN1 (Hsa)
- dnm1l.L: marker via orthology, IEA based on DNM1L (Hsa)
- dbn1.S: marker via orthology, IEA based on DBN1 (Hsa)
- hnrnpa2b1.L: marker via orthology, IEA based on HNRNPA2B1 (Hsa)
- nae1.S: marker via orthology, IEA based on NAE1 (Hsa)
- igfbp2.L (insulin like growth factor binding protein 2 L homeolog): marker via orthology, IEA based on IGFBP2 (Hsa)
- eef2.2.S (eukaryotic translation elongation factor 2, gene 2 S homeolog): marker via orthology, IEA based on EEF2 (Hsa)
- mapk1.S: marker via orthology, IEA based on MAPK1 (Hsa)
- nefm.L: implicated via orthology, IEA based on NEFM (Hsa)
- adam17.S: implicated via orthology, IEA based on ADAM17 (Hsa)
- pebp1.2.L: marker via orthology, IEA based on PEBP1 (Hsa)
- agtr1.S: implicated via orthology, IEA based on AGTR1 (Hsa)
- il10.L: implicated via orthology, IEA based on IL10 (Hsa)
- dlg4.L: marker via orthology, IEA based on DLG4 (Hsa)
- agt.L: marker via orthology, IEA based on AGT (Hsa)
- ppp1r9b.S: marker via orthology, IEA based on PPP1R9B (Hsa)
- dnm1.L: marker via orthology, IEA based on DNM1 (Hsa)
- sell.L: marker via orthology, IEA based on SELL (Hsa)
- egf.L: marker via orthology, IEA based on EGF (Hsa)
- psen2.L: implicated via orthology, IEA based on PSEN2 (Hsa)
- bace2.L: implicated via orthology, IEA based on BACE2 (Hsa) | marker via orthology, IEA based on BACE2 (Hsa)
- timp2.L: marker via orthology, IEA based on TIMP2 (Hsa)
- snap91.S: marker via orthology, IEA based on SNAP91 (Hsa)
- fadd.L: marker via orthology, IEA based on FADD (Hsa)
- gucy1b1.S: marker via orthology, IEA based on GUCY1B1 (Hsa)
- eif2ak2.L: implicated via orthology, IEA based on EIF2AK2 (Hsa)
- casp8.L: marker via orthology, IEA based on CASP8 (Hsa)
- igf1.S: implicated via orthology, IEA based on IGF1 (Hsa) | marker via orthology, IEA based on IGF1 (Hsa)
- glul.L: marker via orthology, IEA based on GLUL (Hsa)
- nos1.L (nitric oxide synthase 1 L homeolog): marker via orthology, IEA based on NOS1 (Hsa) | implicated via orthology, IEA based on NOS1 (Hsa)
- adipoq.S: marker via orthology, IEA based on ADIPOQ (Hsa)
- klc1.S: implicated via orthology, IEA based on KLC1 (Hsa)
- fgfr1.S: marker via orthology, IEA based on FGFR1 (Hsa)
- grin1.S (glutamate ionotropic receptor NMDA type subunit 1 S homeolog): marker via orthology, IEA based on GRIN1 (Hsa)
- gstp1.L: implicated via orthology, IEA based on GSTP1 (Hsa)
- hadha.S: marker via orthology, IEA based on HADHA (Hsa)
- dlst.L: implicated via orthology, IEA based on DLST (Hsa)
- xrn1.L: implicated via orthology, IEA based on XRN1 (Hsa)
- parp1.L: implicated via orthology, IEA based on PARP1 (Hsa)
- hsd17b10.S: marker via orthology, IEA based on HSD17B10 (Hsa)
- pawr.L: marker via orthology, IEA based on PAWR (Hsa)
- fxyd6.L (FXYD domain containing ion transport regulator 6 L homeolog): marker via orthology, IEA based on FXYD6 (Hsa)
- ntrk1.S: implicated via orthology, IEA based on NTRK1 (Hsa) | marker via orthology, IEA based on NTRK1 (Hsa)
- chrna7.L: marker via orthology, IEA based on CHRNA7 (Hsa)
- sod2.S: implicated via orthology, IEA based on SOD2 (Hsa)
- apoe.S: implicated via orthology, IEA based on APOE (Hsa)
- csnk1e.S: marker via orthology, IEA based on CSNK1E (Hsa)
- bace1.S: implicated via orthology, IEA based on BACE1 (Hsa)
- csnk1e.L: marker via orthology, IEA based on CSNK1E (Hsa)
- gsto1.L: implicated via orthology, IEA based on GSTO1 (Hsa)
- glud1.S: marker via orthology, IEA based on GLUD1 (Hsa)
- nrp1.L: marker via orthology, IEA based on NRP1 (Hsa)
- mmp9.2.S: marker via orthology, IEA based on MMP9 (Hsa)
- eno1.S: implicated via orthology, IEA based on ENO1 (Hsa)
- aoc3.L: marker via orthology, IEA based on AOC3 (Hsa)
- l1cam.S: marker via orthology, IEA based on L1CAM (Hsa)
- ppara.L: implicated via orthology, IEA based on PPARA (Hsa)
- ncstn.L: implicated via orthology, IEA based on NCSTN (Hsa)
- mapt.S: implicated via orthology, IEA based on MAPT (Hsa)
- mapt.L: implicated via orthology, IEA based on MAPT (Hsa)
- il6st.L: marker via orthology, IEA based on IL6ST (Hsa)
- ercc3.L (excision repair cross-complementation group 3 L homeolog): marker via orthology, IEA based on ERCC3 (Hsa)
- mre11.L: marker via orthology, IEA based on MRE11 (Hsa)
- il10.S: implicated via orthology, IEA based on IL10 (Hsa)
- gsto2.L: implicated via orthology, IEA based on GSTO2 (Hsa)
- cyp46a1.2.L: implicated via orthology, IEA based on CYP46A1 (Hsa)

Further genes annotated to more specific terms (7):
- adam10.L (ADAM metallopeptidase domain 10 L homeolog)
- adam10.S (ADAM metallopeptidase domain 10 S homeolog)
- kif5c.L (kinesin family member 5C L homeolog)
- kif5c.S (kinesin family member 5C S homeolog)
- mpo.L (myeloperoxidase L homeolog)
- mpo.S (myeloperoxidase S homeolog)
- trem2.S (triggering receptor expressed on myeloid cells 2 S homeolog)

Disease: Alzheimer's disease
A tauopathy that is characterized by memory lapses, confusion, emotional instability and progressive loss of mental ability and results in progressive memory loss, impaired thinking, disorientation, and changes in personality and mood starting and leads in advanced cases to a profound decline in cognitive and physical functioning and is marked histologically by the degeneration of brain neurons especially in the cerebral cortex and by the presence of neurofibrillary tangles and plaques containing beta-amyloid.
Identifier: DOID:10652
Synonyms: acute confusional senile dementia; AD; Alzheimer dementia (AD); Alzheimer disease; Alzheimer Sclerosis; Alzheimers dementia
Parent terms: is a dementia; is a tauopathy
Child terms with annotated genes: Alzheimer's disease 1 (8); Alzheimer's disease 2 (2); Alzheimer's disease 4 (4); Alzheimer's disease 3 (6); Alzheimer's disease 17 (1); Alzheimer's disease 18 (2)
